Organism: Homo sapiens
Source: Harmonizome dataset GO Biological Process Annotations 2015
Set type: biological process

Genes (40):
PLXNA2, PCDH8, FOXC1, LEF1, BMPR1A, PRKDC, ZEB2, WNT5A, LFNG, PALB2, FOXC2, PSEN2, ATM, KAT2A, RIPPLY2, MYF6, TCF15, PAX1, FOXF1, CRB2, HES7, TBX18, XRCC2, ABI1, SMAD3,
MYF5, DLL3, ROR2, MSGN1, FOXB1, EP300, NKX3-1, SEMA3C, TP53, POFUT1, TCAP, TBXT, PSEN1, MIB1, NCKAP1

Set: somitogenesis
The formation of mesodermal clusters that are arranged segmentally along the anterior posterior axis of an embryo. (Gene Ontology, GO_0001756)
Link: http://amigo.geneontology.org/amigo/term/GO:0001756
